Organism: Mus musculus
Source: miEAA, NPInter precursor

microRNAs (1):
mmu-mir-302a

microRNA set: NONMMUG028310
